microRNA set: nitric-oxide synthase binding (GO:0050998)
Species: Homo sapiens
Database: miEAA, GO Annotations indirect mature

microRNAs (245):
hsa-miR-4692, hsa-miR-378a-3p, hsa-miR-432-3p, hsa-miR-5011-5p, hsa-miR-6799-5p, hsa-miR-3184-5p, hsa-miR-5681a, hsa-miR-4289, hsa-miR-196a-5p, hsa-miR-4463, hsa-miR-1261, hsa-miR-6870-3p, hsa-miR-4260, hsa-miR-5195-3p, hsa-miR-6888-5p, hsa-miR-4699-5p, hsa-miR-544b, hsa-miR-138-2-3p, hsa-let-7b-5p, hsa-miR-6886-3p, hsa-miR-6806-5p, hsa-miR-3613-3p, hsa-miR-18a-3p, hsa-miR-493-3p, hsa-miR-567,
hsa-miR-548bb-3p, hsa-miR-6825-5p, hsa-miR-556-5p, hsa-miR-626, hsa-miR-4748, hsa-miR-506-3p, hsa-miR-362-3p, hsa-miR-4324, hsa-miR-208a-5p, hsa-miR-32-5p, hsa-miR-4673, hsa-miR-7-5p, hsa-miR-452-3p, hsa-miR-34b-5p, hsa-miR-107, hsa-miR-326, hsa-miR-4464, hsa-miR-1197, hsa-miR-19a-3p, hsa-miR-1295a, hsa-miR-6870-5p, hsa-miR-3692-3p, hsa-miR-4277, hsa-miR-450a-2-3p, hsa-miR-192-5p,
hsa-miR-524-3p, hsa-miR-412-3p, hsa-miR-5010-5p, hsa-miR-1-3p, hsa-miR-6165, hsa-miR-450b-5p, hsa-miR-548d-3p, hsa-miR-660-3p, hsa-miR-31-5p, hsa-let-7c-5p, hsa-miR-320a-3p, hsa-miR-4688, hsa-miR-7854-3p, hsa-miR-3912-3p, hsa-miR-627-3p, hsa-miR-125b-2-3p, hsa-miR-4290, hsa-miR-100-5p, hsa-miR-186-3p, hsa-miR-4723-5p, hsa-miR-513b-5p, hsa-miR-6803-5p, hsa-miR-7-1-3p, hsa-let-7a-5p, hsa-miR-3160-3p,
hsa-miR-4698, hsa-miR-203a-3p, hsa-miR-5697, hsa-miR-181a-2-3p, hsa-miR-155-5p, hsa-miR-1238-3p, hsa-miR-423-5p, hsa-miR-584-3p, hsa-miR-93-5p, hsa-miR-6743-5p, hsa-miR-16-5p, hsa-miR-33b-5p, hsa-miR-3139, hsa-miR-5193, hsa-miR-1914-3p, hsa-miR-7113-3p, hsa-miR-6507-3p, hsa-miR-145-5p, hsa-miR-766-5p, hsa-miR-6730-3p, hsa-miR-3680-3p, hsa-miR-1277-5p, hsa-miR-4525, hsa-miR-92a-3p, hsa-miR-557,
hsa-miR-5004-3p, hsa-miR-190a-3p, hsa-miR-7977, hsa-miR-511-3p, hsa-miR-548n, hsa-let-7i-3p, hsa-miR-33a-5p, hsa-miR-3622a-3p, hsa-miR-4691-5p, hsa-miR-21-5p, hsa-miR-605-5p, hsa-miR-4457, hsa-miR-4455, hsa-miR-106a-5p, hsa-miR-335-5p, hsa-miR-6510-3p, hsa-miR-1200, hsa-miR-937-5p, hsa-miR-455-3p, hsa-miR-6753-5p, hsa-miR-938, hsa-miR-670-3p, hsa-miR-20b-5p, hsa-miR-297, hsa-miR-4477a,
hsa-miR-744-5p, hsa-miR-6867-5p, hsa-miR-3622b-3p, hsa-miR-4282, hsa-miR-5572, hsa-miR-218-5p, hsa-miR-194-5p, hsa-miR-4722-5p, hsa-miR-20a-5p, hsa-miR-221-3p, hsa-miR-548ac, hsa-miR-4645-5p, hsa-miR-6749-3p, hsa-miR-708-5p, hsa-miR-127-5p, hsa-miR-3609, hsa-miR-544a, hsa-miR-6734-3p, hsa-miR-6872-3p, hsa-miR-548t-3p, hsa-miR-548z, hsa-miR-19b-3p, hsa-miR-561-3p, hsa-miR-8063, hsa-miR-4665-5p,
hsa-miR-520h, hsa-miR-4328, hsa-miR-6734-5p, hsa-miR-6792-3p, hsa-miR-3140-3p, hsa-miR-223-5p, hsa-miR-338-5p, hsa-miR-103a-3p, hsa-miR-644a, hsa-miR-7111-5p, hsa-miR-4747-3p, hsa-miR-382-3p, hsa-miR-5702, hsa-miR-2113, hsa-miR-324-5p, hsa-miR-5010-3p, hsa-miR-192-3p, hsa-miR-5194, hsa-miR-34c-5p, hsa-miR-4446-5p, hsa-miR-519d-3p, hsa-miR-4517, hsa-miR-574-5p, hsa-miR-4710, hsa-miR-7109-5p,
hsa-miR-548ah-5p, hsa-miR-6851-5p, hsa-miR-6499-3p, hsa-miR-6509-3p, hsa-miR-6818-5p, hsa-miR-19b-1-5p, hsa-miR-329-5p, hsa-miR-3611, hsa-miR-6738-5p, hsa-miR-7106-3p, hsa-miR-525-3p, hsa-miR-124-3p, hsa-miR-4796-3p, hsa-miR-1303, hsa-miR-19b-2-5p, hsa-miR-7-2-3p, hsa-miR-3201, hsa-miR-6768-5p, hsa-miR-5698, hsa-miR-1307-3p, hsa-miR-488-5p, hsa-miR-4436b-5p, hsa-miR-3529-3p, hsa-miR-6876-3p, hsa-miR-1911-3p,
hsa-miR-6751-5p, hsa-miR-6891-3p, hsa-miR-4791, hsa-miR-191-3p, hsa-miR-526b-3p, hsa-miR-93-3p, hsa-miR-493-5p, hsa-miR-548aa, hsa-miR-520g-3p, hsa-miR-6772-5p, hsa-miR-329-3p, hsa-miR-216a-5p, hsa-miR-19a-5p, hsa-miR-3689d, hsa-miR-3176, hsa-miR-6752-3p, hsa-miR-4468, hsa-miR-873-5p, hsa-miR-17-5p, hsa-miR-4514, hsa-miR-8485, hsa-miR-548l, hsa-miR-1275, hsa-miR-3151-3p, hsa-miR-208b-5p,
hsa-miR-507, hsa-miR-642a-5p, hsa-miR-3973, hsa-miR-199a-5p, hsa-miR-92b-3p, hsa-miR-8068, hsa-miR-2052, hsa-miR-26b-5p, hsa-miR-548ap-3p, hsa-miR-6072, hsa-miR-548h-3p, hsa-miR-28-5p, hsa-miR-6083, hsa-miR-222-3p, hsa-miR-106b-5p, hsa-miR-147a, hsa-miR-484, hsa-miR-6738-3p, hsa-miR-9-3p, hsa-miR-888-3p
